Gene list: synaptic vesicle transport
Species: Homo sapiens
Database: Harmonizome dataset GO Biological Process Annotations 2015
Description: The directed movement of substances in synaptic membrane-bounded vesicles within the neuron along the cytoskeleton either toward or away from the neuronal cell body. (Gene Ontology, GO_0048489)
Link: http://amigo.geneontology.org/amigo/term/GO:0048489
Set type: biological process

Genes (85):
C2CD4B, RPH3AL, FGFR2, SYT3, SH3GL2, DENND1A, SYT6, SYT10, CACFD1, RAB3A, VAMP2, SYT13, SYTL4, CPLX2, AP3M2, RIMS1, SYT8, AP3S2, TRIM9, SYTL1, BLOC1S6, ITSN1, DOC2B, STON2, SYT5,
AP3B2, SYT17, CPLX3, CTNNB1, RAB8A, DOC2A, OTOF, AP3D1, SYT12, LIN7A, SYT1, SYNJ1, SYTL5, RAB5A, PACSIN1, TH, BLOC1S4, PCLO, CDK5, DNAJC5, SYTL3, RAB3D, PIP5K1C, SNAPIN, OPHN1,
TOR1A, SCRIB, SNAP25, SYT11, AMPH, SYT9, RAB8B, PLD2, DDC, C2CD4A, SNCA, RAB3C, AP3M1, AP3S1, DNM2, RPH3A, AP3B1, BLOC1S2, BLOC1S5, DPYSL2, SYT2, CPLX1, SYT4, CANX, SYT7,
RAB27A, BLOC1S1, SYT16, SYTL2, BLOC1S3, TC2N, SYT14, P2RX7, DTNBP1, RAB3B
